Gene list: Mouse Motor Cortex-cluster-Sst+ Myh8+ GABAergic Neuron 1
Species: Mus musculus
Database: Enrichr library Azimuth 2023
Set type: marker genes of a cell type
Resource: https://azimuth.hubmapconsortium.org/

Genes (9):
Cdh12, Chsy3, Galntl6, Grin3a, Il1rapl2, Myh8, Nxph1, Rgs6, Sst
